Organism: Rattus norvegicus
Source: miEAA, GO Annotations indirect mature

microRNAs (2):
- rno-miR-146a-5p
- rno-miR-128-3p

microRNA set: endosomal transport (GO:0016197)
